Organism: Schizosaccharomyces pombe
Source: Gene Ontology annotations
Aspect: molecular function
Evidence codes: IBA biological aspect of ancestor

Genes annotated directly (1):
- SPOM_SPAC25B8.08 (uncharacterized protein): enables, IBA

Further genes annotated to more specific terms (33):
- bet4 (Rab geranylgeranyltransferase alpha subunit)
- cdc12 (cytokinetic formin Cdc12)
- crm1 (karyopherin/importin beta family nuclear export signal receptor Crm1)
- dis3 (3'-5' exoribonuclease subunit Dis3)
- for3 (formin For3)
- fus1 (formin Fus1)
- gid1
- hba1 (Ran GTPase-binding protein Hba1)
- kap109 (karyopherin/importin beta family nuclear export signal receptor Kap109)
- kap113 (karyopherin/importin beta family nuclear import signal receptor Kap113)
- kap114 (karyopherin/importin beta family nuclear import signal receptor Kap14)
- kap123 (karyopherin/importin beta family nuclear import signal receptor Kap123)
- kap95 (karyopherin/importin beta family nuclear import signal receptor Kap95)
- los1 (karyopherin exportin-T Los1)
- mog1 (Ran GTPase-binding protein Mog1)
- mtr10 (karyopherin Mtr10)
- mug109
- muk1 (guanyl-nucleotide exchange factor Muk1)
- nmd5 (karyopherin)
- nxt2 (nuclear import protein Nxt2)
- ptb1 (geranylgeranyltransferase type 2 beta subunit Ptb1)
- rga3 (Rho-type GTPase-activating protein Rga3)
- rga4 (Rho-type GTPase-activating protein Rga4)
- rga6 (Rho-type GTPase-activating protein Rga6)
- rid1 (GTPase-binding protein Rid1)
- rna1 (GTPase-activating protein Rna1)
- rud3 (golgin protein Rud3)
- SPOM_SPAC644.13C (Rab GTPase-binding protein)
- sro7 (Lgl family protein)
- vam6 (guanyl-nucleotide exchange factor Vam6)
- vps901 (guanine nucleotide exchange factor Vps901)
- yip3 (Rab GTPase-binding protein)
- yip5 (Rab GTPase-binding protein)

GO term: GTPase binding
Binding to a GTPase, any enzyme that catalyzes the hydrolysis of GTP.
Identifier: GO:0051020
Parent terms: is a enzyme binding
Child terms with annotated genes: small GTPase binding (33)
